GO term: semaphorin-plexin signaling pathway
Species: Canis lupus familiaris
Database: Gene Ontology annotations
Description: The series of molecular signals generated as a consequence of a semaphorin receptor (composed of a plexin and a neurophilin) binding to a semaphorin ligand.
Identifier: GO:0071526
Synonyms: semaphorin-plexin signalling pathway
Parent terms: is a cell surface receptor signaling pathway
Aspect: biological process
Evidence codes: IBA biological aspect of ancestor; IEA electronic annotation; ISS sequence or structural similarity

Genes annotated directly (2):
- MET (MET proto-oncogene, receptor tyrosine kinase): involved in, IEA; ISS
- RAC1 (Rac family small GTPase 1): involved in, ISS

Genes annotated directly: involved in, IBA; IEA (15):
SEMA3A, SEMA3B, SEMA3C, SEMA3D, SEMA3E, SEMA3F, SEMA3G, SEMA4A, SEMA4B, SEMA4C, SEMA5A, SEMA5B, SEMA6B, SEMA6D, SEMA7A

Genes annotated directly: involved in, IEA (16):
ARHGDIA, EDN1, EDNRA, FARP2, NRP1, NRP2, PLXNA3, PLXNB2, PLXNB3, SEMA4D, SEMA4F, SEMA4G, SEMA6A, SEMA6C, SH3BP1, TREM2

Genes annotated directly: involved in, IEA; IBA (5):
PLXNA4 PLXNC1 PLXND1 PLXNA1 PLXNB1
